GO term: protein maturation
Species: Candida parapsilosis CDC317
Database: Gene Ontology annotations
Description: Any process leading to the attainment of the full functional capacity of a protein.
Identifier: GO:0051604
Parent terms: is a protein metabolic process; part of gene expression
Child terms with annotated genes: protein folding (20); N-terminal protein amino acid acetylation (2); peptide pheromone maturation (1); protein processing (3); GPI anchored protein biosynthesis (4)
Aspect: biological process
Evidence codes: IEA electronic annotation

Genes annotated directly (2):
- IMP1 (endopeptidase catalytic subunit): acts upstream of or within, IEA
- IMP2 (endopeptidase catalytic subunit): acts upstream of or within, IEA

Further genes annotated to more specific terms (30):
- CPAR2_304140 (uncharacterized protein)
- CPAR2_401590 (uncharacterized protein)
- CDC37 (Cdc37p)
- CPAR2_401220 (peptide alpha-N-acetyltransferase)
- MGE1 (Mge1p)
- SSC1 (Hsp70 family ATPase)
- CPAR2_206000 (uncharacterized protein)
- CYP1 (peptidylprolyl isomerase)
- CPAR2_503430 (uncharacterized protein)
- CPAR2_100720 (uncharacterized protein)
- HSP60 (chaperone ATPase)
- KEX2 (kexin)
- YDJ1 (type I HSP40 co-chaperone)
- MDJ1 (Mdj1p)
- CPAR2_503500 (uncharacterized protein)
- CPAR2_405350 (tubulin-binding prefolding complex subunit)
- CPAR2_602440 (uncharacterized protein)
- HSP104 (chaperone ATPase)
- CPAR2_500940 (tubulin-binding prefolding complex subunit)
- CPAR2_209200 (tubulin-binding prefolding complex subunit)
- CPAR2_703940 (proteinase B)
- CYP5 (peptidylprolyl isomerase family protein)
- CPAR2_210590 (aspartyl aminopeptidase)
- CPAR2_602430 (uncharacterized protein)
- CPAR2_405050 (uncharacterized protein)
- GIM5 (Gim5p)
- SPT14 (phosphatidylinositol N-acetylglucosaminyltransferase)
- CPAR2_502080 (uncharacterized protein)
- CPAR2_101980 (uncharacterized protein)
- CPAR2_603740 (protein-S-isoprenylcysteine carboxyl O-methyltransferase)
